Pathway: Initiation of Nuclear Envelope (NE) Reformation
Species: Rattus norvegicus
Database: Reactome, Enrichment Map gene sets
Identifier: R-RNO-2995383.1
Note: members projected from human orthologs

Genes (18):
- Ankle2 (ankyrin repeat and LEM domain containing 2)
- Banf1 (barrier to autointegration nuclear assembly factor 1)
- Ccnb1 (cyclin B1)
- Ccnb2 (cyclin B2)
- Ccnb2-ps2 (cyclin B2, pseudogene 2)
- Cdk1 (cyclin-dependent kinase 1)
- Emd (emerin)
- Kpnb1 (karyopherin subunit beta 1)
- Lbr (lamin B receptor)
- Lmna (lamin A/C)
- Lmnb1 (lamin B1)
- Ppp2ca (protein phosphatase 2 catalytic subunit alpha)
- Ppp2r1a (protein phosphatase 2 scaffold subunit A alpha)
- Ppp2r2a (protein phosphatase 2, regulatory subunit B, alpha)
- Rbm39 (RNA binding motif protein 39)
- Sirt2 (sirtuin 2)
- Vrk1 (VRK serine/threonine kinase 1)
- Vrk2 (VRK serine/threonine kinase 2)
